Set: Esophageal Squamous Cell Carcinoma
Species: Homo sapiens
Database: Harmonizome dataset CTD Gene-Disease Associations
Description: A squamous cell carcinoma arising from the esophagus. It is associated with a long history of tobacco and alcohol abuse and is exceedingly rare before the age of 30. The median age is around 65 in both males and females. It is located mostly in the middle and lower third of the esophagus. Grossly, polypoid, ulcerated, plaque-like and occult lesions have been described. The microscopic features are the same as in other squamous cell carcinomas. Any degree of differentiation may occur, and variation within a single tumor is common. The prognosis is poor. (Experimental Factor Ontology, EFO_0005922)
Link: http://ctdbase.org/detail.go?type=disease&acc=MESH:C562729
Set type: disease
Association: gene-disease associations by manual literature curation
Measurement: association by literature curation

Genes (79):
TPT1, KDM6A, CA1, SLC39A6, H2BC14, CA2, BUB1B, FBXW7, TPM1, TPM2, TNFAIP8, CDKN1A, PTGS2, ADCYAP1, TXNDC17, TP53, FAT4, PLCE1, ATP1B2, EP300, ADH1B, CREBBP, HSPA5, CCND1, GSTT1,
CDKN2A, PSME1, PSME2, CFL1, ABCC2, SOX2, NFE2L2, KMT2D, AJUBA, EGFR, STING1, HIF1A, KMT2C, CSTB, PRDX1, PFN1, GLO1, MAD2L1, TPI1, TYMP, FAT1, FAT2, FAT3, CALR, NOTCH3,
NOTCH2, NOTCH1, GDI2, CRABP1, WWOX, SERPINB3, XRCC1, FKBP1A, CAPZA1, SOD2, MIR217, ANXA1, HMGB1, GSTO1, MALAT1, ALDH2, BLVRB, SFN, KRT19, KRT13, KRT14, KRT17, MIR423, CLIC1, B2M,
RB1, CYP2A6, SLC52A3, TAGLN
